HP_ABNORMAL_FOVEAL_PIGMENTATION
Homo sapiens, MSigDB 2026.2.Hs, Human Phenotype Ontology

Abnormal foveal pigmentation. Increased or decreased pigmentation in the fovea. []

Exact source: HP:0030493

Members (8):
- APOE (apolipoprotein E)
- CTNNA1 (catenin alpha 1)
- RAB28 (RAB28, member RAS oncogene family)
- SLC38A8 (solute carrier family 38 member 8)
- CFHR1 (complement factor H related 1)
- HMCN1 (hemicentin 1)
- CFHR3 (complement factor H related 3)
- IMPG1 (interphotoreceptor matrix proteoglycan 1)
